Organism: Homo sapiens
Source: Harmonizome dataset DISEASES Text-mining Gene-Disease Association Evidence Scores
Set type: disease
Association: gene-disease associations from automated text-mining of biomedical literature
Measurement: association by text-mining

Genes (19):
CRLF1, ELOB, SLC52A3, SRGN, LONP1, PTPRN2, MRPL49, CANX, MPO, XPC, VIM, HNF4A, PRTN3, MMP3, ACE, MBP, F5, SST, HTR3A

Gene set: glossopharyngeal nerve disease
